Organism: Homo sapiens
Source: ChEA3 tissue library, fibroblast
Content: genes co-expressed with the factor in samples of this tissue

Co-expressed genes (300):
PRG2, MTHFR, TBC1D20, LAG3, ZBP1, NPAP1P2, LAMC3, EEF1DP3, HGSNAT, MTND2P24, CCNP, APEX2, L3MBTL4, RP4-796I17.5, CD38, MTCO1P53, NEDD8-MDP1, PHF12, RHBG, RP11-1109M24.13, AC113404.1, UPB1, POLR3K, PNISR, SYT17,
CTD-2528L19.3, RP11-542C16.2, WDR59, UROS, GOLGA8B, LAX1, PRKCZ, HES2, ZNF101, DGCR8, ZNF704, NAP1L6P, ZNF587B, VAX1, SLC9A4, GALNT9, RP11-820K3.3, RP11-574E24.3, SLC25A41, F8A1, KCNT1, RADIL, EFCAB5, MAGEA10, HEATR4,
HNF4G, BIVM, DNAAF10, DOCK8-AS1, NICN1, POLR2M, KREMEN1, FHIP2A, SERBP1P1, COQ4, ZNF577, BICRA, FYB2, MAX, ZNF575, PSMB7, PPRC1, PLA2G6, GIMAP2, TMEM116, SLC37A3, BTNL9, SIN3B, CLDN19, ANG,
SVOP, TBX19, SLC35G5, KIAA1614, PNPLA2, LRTM2, BRCA1, AGPAT4, BCAM, C19orf25, RUSC1, CASQ1, PLEKHG3, SPG7, AD000671.6, KLB, RPSAP36, CEP135, C19orf47, FANCE, PADI4, CCZ1B, LILRA2, PCDH11Y, DENND4C,
ADGRF2P, RP11-209M4.1, KCNAB3, PEX16, FBXO46, NIBAN3, UNGP1, TESC, NMNAT1, OR10V3P, MGC2752, SH3GL1, GSDMA, ATP2B2, KCNN3, PALM, RP11-1109M24.14, SLC19A4P, ASCC3, SLC3A1, GPR65, SLAMF6, SNRK, WDR7, GEMIN6,
RP11-58E21.1, MALSU1, SPMIP8, CRYGS, NUMBL, STEEP1, GGCX, SDE2, PRKXP1, EIF1AD, SSX5, TUBB4A, ERICH3, IL12RB1, SUN3, OLA1P2, JUN, TMC7, NUDT6, RBM3, ANKLE2, HSPD1P6, BMP8B, SMOC1, NBPF11,
ZNF670-ZNF695, CNGA1, APOBEC3A, SFN, RPL26P19, IQANK1, CSNK1D, SLA2, CLNK, PTK6, MYO18A, SORT1, RSU1P2, TOX3, CH507-42P11.8, WDR73, PLA2G2C, MRTFA, SLC15A3, NAV2, BAIAP2L1, DHFR2, TFAP2A, PDHX, NRDE2,
PURA, RSPO1, BHMT2, KRT17, HIC1, POLR2A, H3P16, CCM2, MIA2, GNA15, CCDC28A-AS1, SH2D3A, NUFIP1, RALY, NFATC4, ACSBG1, MT-ND5, RP11-570L14.1, MTND4P12, COBLL1, FOSB, ATF3, CCDC30, EXOC3L4, NXF1,
TRIM29, UPF3A, ELK4, SLC12A9, TNFAIP3, ZNF746, LAMA3, HCAR2, EXO5, LAMB3, CMIP, CCDC122, CALML3, MRPS31P5, RUNX1, UTS2R, KCNG4, SGSM3, TNRC6A, UNC45B, FOXP4, CELSR1, PHLDB1, NFAT5, EHMT1,
UBE2L5, ATP5MF, CFLAR, ZFP36, CSRNP1, SERPINB5, ZNF621, HDAC10, KRT6A, MNT, PKP1, NME6, RP11-331G2.6, ICAM2, DMWD, KRT5, ASXL1, MT-ND2, SP6, CITED2, OLFM4, ZNF316, CHST15, MAST1, F13A1,
ETS1, CYP27B1, FUS, KRT14, MC2R, VWA1, RP11-791G16.2, LSAMP, RPL21P122, NFATC2IP, PCDHA9, PPP1R15A, C2CD2L, VPS53, ACTN4, SAMD4B, KCNB1, DUSP1, COX19, KLF6, PFKFB3, ZFHX3, ZBTB7A, GJB6, SYMPK,
NETO2, PCSK7, MEF2D, FOSL2, C15orf40, STAT3, TADA3, CEP78, USP36, IFFO2, GJB3, CTD-2192J16.17, GTF3C5, ZSWIM4, TAC4, ANKRD26, BACE2, INPPL1, CREBBP, ADGRD2, MSH5, PEAK1, PPFIBP1, SDR16C5, UBD

Transcription factor: KLF5 (KLF transcription factor 5)
